# hsa-miR-6825-5p

Organism: Homo sapiens
Source: DIANA-TarBase v9

Targets supported by HITS-CLIP (112):
KLHDC10, FBXO11, TUBA1B, MTDH, WDFY3, CREBBP, SLC43A2, NR2E1, ZRANB2, NEK6, PAIP2, SSX2IP, ATP1B2, ATP6V1B2, SLC35F5, HSPA13, OGDH, SLC6A1, MORF4L1, MAP7D2, SENP5, SNTB2, AQP4, VAMP2, MT-CYB,
NTRK3, PAFAH1B1, SYNGAP1, UBR4, ARFGEF3, FOXRED2, CALM1, SRRM2, PREX1, TNFRSF21, PNMA8A, HDLBP, PCF11, TRAPPC9, NCDN, NRXN2, ACTN4, UBE2E1, LARP4, KBTBD7, ZEB2, CELF4, DISP2, NDUFB11, PPP3CA,
TRIO, NFIA, NDFIP1, ATP1A2, EXOC8, CHSY3, LRCH2, FNDC3A, ARHGEF7, WNK1, CALU, RANBP6, BSN, EXT2, SNIP1, PFKFB3, MAPK1IP1L, ERF, KDM6A, UBAP1, SNX27, ZNF827, GABRA2, RBM15B, MAEA,
RPS6KA3, DPYSL2, ANKIB1, MADD, RUFY3, EZH1, COQ4, ETV1, SORT1, UBQLN1, SYN1, DDX1, RUSC1, NDUFA1, CADPS2, PRNP, CLTC, NLGN3, ANK3, BRSK2, PPDPF, SGPL1, MRTFB, UBE4B, EMC7,
DNMT3A, SLC8A1, DXO, BCAS1, RPS7, CAND1, UBR3, GRIA2, HDAC6, CACNA2D1, APLP1, SECISBP2L
